Organism: Homo sapiens
Source: DIANA-TarBase v9

Targets supported by HITS-CLIP (231):
BAP1, YWHAG, KLHL24, CLVS2, HNRNPR, DPYSL5, TIMM8A, RAP1GDS1, YWHAB, LRRC2, ENPP5, LNPK, IFT81, LAMP5, MBNL1, ANKIB1, RIMS3, BMPR1A, HNRNPD, GPR37, RETREG1, FBXW2, KHDC1, CPSF6, GRB10,
USP16, TMEM8B, CAMK2G, DNAAF9, GRIN2A, SMG9, PTPRR, PTPRB, NUP160, VPS26A, RBBP7, VCP, AGAP1, LPIN2, COPS7A, CCPG1, RAPGEF4, UBR3, CNTNAP5, PPM1E, AHCYL2, ZDHHC7, FMNL2, ROCK2, PFKFB3,
FERMT2, ARMCX3, ZMYM2, LRRC8D, SLC1A3, EI24, DYNC1H1, RCOR1, CCT4, MAP1B, TNS3, ARID2, ENC1, NF1, RMND5A, CCND2, SMS, COPA, DNAJC21, ERCC6L2, EPB41L1, ATRNL1, ZBTB21, EHMT1, ANKRD28,
RORB, ANO10, PIK3R1, MSH3, SNRNP48, UBR5, SEC62, NPC1, PI4KA, LOC128031833, DCX, CLPX, TIPIN, PNN, CORO2B, CPEB4, G3BP2, HERPUD1, SLK, WAC, ARCN1, USP48, FZD3, NBEA, GSK3B,
C8orf34, ANAPC13, STRAP, NT5DC2, RAB31, SYBU, MYO5A, FMR1, CHL1, ANLN, ANKRD17, SRSF4, ATG13, CAP1, FBXO7, NUCB2, GOLGA4, DAAM2, CDK17, FAT4, ITGA2, PCDH11X, YWHAQ, NPHP3-ACAD11, FOXG1,
HTT, WDFY3, ZNF292, KIF2A, DOCK7, ILF2, CFL2, SEC31A, GLRX, KBTBD2, ADD1, PAK1, PIK3IP1, NDUFA6, DOCK5, LRP1, MAP1A, RIF1, ZYG11B, DLST, PDGFRA, DNAJC6, CDK13, SLC30A1, PELI1,
REPS1, SESTD1, MARK1, RNF181, DST, GPRIN3, RNF138, MIER3, TUB, CACNB2, GNPDA1, ZBTB5, DLG4, APEX1, PCDH19, TOB1, SENP2, DPYSL2, PTPN9, SYNPO2, ATP2A2, RCN2, ADD2, GABRA1, CALM3,
CRNKL1, EML5, PLXNC1, PTPRZ1, VPS13A, TNPO1, AP3B1, PSAP, DYNC1I1, TMEM248, KCNQ3, POU3F2, DHX9, ASH1L, ELP3, PRDX2, UVRAG, TFB1M, PSMD14, SS18, EIF3F, RIMS1, ADGRL2, PHF10, GAD2,
NLGN1, PRRC2C, PGAP1, MATR3, CSRNP3, MAPK9, PCDH7, SEC23A, ARNT2, UBR4, TENM4, EIF1B, MAP2, TAB3, APBA2, MEGF10, SH2B1, ELF2, NEO1, CEP85L, GRIA2, MIDEAS, ACAD11, PPIP5K2, NRXN3,
LIFR, ERBIN, CPD, MAP3K7, TRIM2, ZFHX4

microRNA: hsa-miR-4705
